ZSCAN25 (Homo sapiens): relations recorded in curated interaction databases

ZSCAN25 interacts with ADARB1 (BioGRID) [PMID 33961781]; AIM2 (IntAct/BioGRID) [PMID 25665578]; CARD10 (IntAct/BioGRID) [PMID 32296183]; CCDC140 (BioGRID) [PMID 33961781]; CNBP (IntAct/BioGRID) [PMID 28514442]; CSNK2A1 (IntAct/BioGRID) [PMID 32296183]; DVL3 (IntAct/BioGRID) [PMID 32296183]; E4F1 (IntAct/BioGRID) [PMID 28514442, 33961781]; EPHA1 (IntAct/BioGRID) [PMID 35384245]; FGF13 (BioGRID) [PMID 33961781]; GLI4 (BioGRID) [PMID 33961781]; H1-1 (IntAct/BioGRID) [PMID 26186194, 28514442, 33961781]; H1-2 (BioGRID) [PMID 33961781]; H1-3 (BioGRID) [PMID 33961781]; H1-7 (BioGRID) [PMID 33961781]; H2AB2 (BioGRID) [PMID 33961781]; H2AB3 (BioGRID) [PMID 33961781]; H2AC11 (BioGRID) [PMID 33961781]; H2AC13 (BioGRID) [PMID 33961781]; H2AC15 (BioGRID) [PMID 33961781]; H2AC16 (BioGRID) [PMID 33961781]; H2AC17 (BioGRID) [PMID 33961781]; H2AX (IntAct/BioGRID) [PMID 28514442]; IPO8 (IntAct/BioGRID) [PMID 26496610]; KRR1 (BioGRID) [PMID 33961781].
ZSCAN25 interacts with LARP7 (BioGRID) [PMID 33961781]; LIN28B (BioGRID) [PMID 33961781]; LLPH (BioGRID) [PMID 33961781]; NOTCH2 (BioGRID) [PMID 33961781]; OASL (BioGRID) [PMID 33961781]; PGBD1 (IntAct/BioGRID) [PMID 28514442]; PNMA8A (BioGRID) [PMID 33961781]; PPAN (IntAct/BioGRID) [PMID 28514442]; PRR3 (BioGRID) [PMID 33961781]; PURG (BioGRID) [PMID 33961781]; RBM34 (IntAct/BioGRID) [PMID 28514442]; RPL14 (IntAct/BioGRID) [PMID 26186194, 28514442]; RPL19 (BioGRID) [PMID 33961781]; RPL23A (BioGRID) [PMID 33961781]; RPL3 (BioGRID) [PMID 33961781]; RPL30 (IntAct/BioGRID) [PMID 28514442, 33961781]; RPL31 (BioGRID) [PMID 33961781]; RPL36 (BioGRID) [PMID 33961781]; RPL7A (BioGRID) [PMID 33961781]; RPS10 (BioGRID) [PMID 33961781]; RPS19 (BioGRID) [PMID 33961781]; RPS2 (IntAct/BioGRID) [PMID 26186194, 28514442, 33961781]; RPS3 (BioGRID) [PMID 33961781]; RPS6 (BioGRID) [PMID 33961781]; RPS8 (IntAct/BioGRID) [PMID 26186194, 28514442, 33961781].
ZSCAN25 interacts with RPS9 (BioGRID) [PMID 33961781]; RPSA2 (BioGRID) [PMID 33961781]; RSL1D1 (BioGRID) [PMID 33961781]; SART3 (IntAct/BioGRID) [PMID 28514442]; SCAND1 (IntAct/BioGRID) [PMID 32296183]; SRSF4 (BioGRID) [PMID 33961781]; SRSF5 (BioGRID) [PMID 33961781]; SRSF6 (BioGRID) [PMID 33961781]; SURF6 (BioGRID) [PMID 33961781]; TENT4B (BioGRID) [PMID 26496610]; TRIM25 (BioGRID) [PMID 29117863]; UTP23 (BioGRID) [PMID 33961781]; VIRMA (BioGRID) [PMID 29507755]; WTAP (IntAct/BioGRID) [PMID 29507755]; YBX2 (BioGRID) [PMID 33961781]; ZBTB47 (BioGRID) [PMID 33961781]; ZBTB48 (IntAct/BioGRID) [PMID 28514442]; ZKSCAN8 (BioGRID) [PMID 33961781]; ZNF169 (IntAct/BioGRID) [PMID 28514442, 33961781]; ZNF2 (IntAct/BioGRID) [PMID 28514442, 33961781]; ZNF324B (IntAct/BioGRID) [PMID 28514442, 33961781]; ZNF346 (BioGRID) [PMID 33961781]; ZNF483 (IntAct/BioGRID) [PMID 28514442, 33961781]; ZSCAN1 (IntAct/BioGRID) [PMID 26186194, 28514442, 33961781]; ZSCAN20 (IntAct/BioGRID) [PMID 26186194, 28514442, 33961781].
ZSCAN25 interacts with ZSCAN22 (IntAct/BioGRID) [PMID 32296183].